A704 KIDNEY
Homo sapiens, Enrichr library Cancer Cell Line Encyclopedia

Set type: genes highly expressed in a cancer cell line relative to other lines
Resource: https://portals.broadinstitute.org/ccle/home

Genes (346):
A1BG, ACADL, ACMSD, ACSM1, ACTR6, ADAM1A, ADAM7, ADAMTS3, ADAMTS9-AS1, ADORA2A-AS1, AFP, ALPK2, ANAPC10, APOH, ASB17, ASPA, ASZ1, BBOX1, BBS10, BDH2, BHMT, BHMT2, BICC1, BICD1, BIVM,
BLOC1S1, C12orf60, C16orf46, C1QL1, C6orf58, C9orf163, CALCRL, CAMTA1, CAPN12, CAPS2, CAPZA2, CCDC116, CCDC148, CCDC160, CCDC198, CCNYL2, CDH16, CDKL3, CEACAM19, CEP20, CEP290, CFAP221, CFAP36, CFAP69, CFAP96,
CHST9, CISD1, CISD2, CLK4, CLRN3, CLTRN, CMC4, COL4A3, COQ7, COX14, COX5B, COX6A2, COX7B, COX7C, COXFA4, COXFA4L2, CROCCP3, CTAGE11P, DEPDC4, DERA, DGCR5, DMGDH, DNAAF4, DNAH11, DNAH5,
DPY19L1P1, DPY19L2, DPYS, DRC3, DRD3, DUSP19, DYNC2I1, DYNC2LI1, EDN2, EFHB, EGOT, ENKUR, ENPEP, ENPP3, EPHA7, ERLN, FABP6, FAM149A, FAM193B, FGB, FLJ37035, FLJ45513, GAL3ST1, GK2, GLIS1,
GLYATL1, GNGT1, GPR34, GPR52, GPRC6A, GRIA4, GUCA1C, GUCY1A1, H1-6, H4C6, HCFC1R1, HILPDA, HNF4G, HNMT, HOGA1, HTRA4, HYMAI, IL18BP, INTS4P1, IQUB, KANSL1L, KCNJ16, KCNJ8, KCTD4, KGD4,
KIAA0319, KLF8, KLHDC7A, KLKB1, KRABD3, LAMTOR3, LAMTOR4, LCA5L, LEPR, LEPROT, LGALS2, LINC00112, LINC00299, LINC02901, LMNTD2, LOC100129597, LOC100130111, LOC100130357, LOC100130894, LOC100131496, LOC100144604, LOC100287576, LOC100289230, LOC100302650, LOC100422737,
LOC100505498, LOC100505562, LOC100505601, LOC100505650, LOC100505697, LOC100505828, LOC100505838, LOC100505985, LOC100506098, LOC100506105, LOC100506124, LOC100506385, LOC100506421, LOC100506498, LOC100506757, LOC100507034, LOC100507283, LOC100507288, LOC100507311, LOC100507487, LOC100507520, LOC100507537, LOC100507540, LOC100507596, LOC100652994,
LOC100652995, LOC100653010, LOC121952, LOC151760, LOC283392, LOC283403, LOC284395, LOC285692, LOC285740, LOC338579, LOC387895, LOC388942, LOC401320, LOC440117, LOC441204, LOC692247, LOC728730, LRAT, LRRK2, LRTM3, LSM5, LYG1, LYRM1, MADCAM1, MAMDC4,
MAP3K7CL, MAPK15, MED31, MED7, METTL26, METTL9, MIA2, MIR210HG, MIR3936HG, MIX23, MPC2, MROCKI, MRPL33, MRPL43, MST1L, MTCP1, MTNR1B, MYL5, MYNN, NAA38, NDUFC1, NEB, NFYB, NOVA2, NPFF,
NPHP1, NPY5R, NR1H4, OR12D2, OR2B2, OR2H2, OSBPL8, PAX2, PBLD, PDCL2, PDZD2, PDZK1IP1, PFDN5, PHEX, PJVK, PKHD1, POU5F1P3, PPFIA4, PPIEL, PPP3R2, PRKY, PRODH2, PRR30, PRSS53, PSMA2,
QRFPR, RAB9B, RAPGEF3, RBM46, RERG, RGS14, RGS22, RHOXF1, RIC8B, RIDA, RLIG1, RNF212, RNLS, RPL13P5, RPS27L, RRN3P3, RSPH14, RWDD3, SBSPON, SCN9A, SFRP4, SH3GL1P2, SKP1, SLC17A1, SLC17A2,
SLC17A3, SLC23A3, SLC25A2, SLC25A30, SLC25A34, SLC28A1, SLC2A2, SLC3A1, SLC5A9, SLCO4C1, SLF2, SLITRK4, SMAD5-AS1, SOFU1, SPAG17, SPATA4, SPEF1, SPINK13, SPX, ST20, STAG3L4, SULT1C4, SYCE1L, TAS2R14, TEX12,
TEX30, TEX41, THAP1, THAP2, THAP6, TIMD4, TINAG, TLCD4, TLR3, TM4SF4, TMCC1, TMEM126B, TMEM212, TNFAIP6, TPK1, TRAV30, TRIM10, TRIM15, TRIM52, TRIM55, TRPC7, TSPAN12, UBE2B, UGT2A3, UNC5CL,
UPB1, UQCC6, UQCR11, UQCRQ, VCAM1, VPS29, VXN, WASHC4, WDFY3-AS2, WDR72, WDR91, WWTR1-AS1, XK, ZBBX, ZBED11, ZBTB41, ZCCHC10, ZNF414, ZNF626, ZNF785, ZSCAN20
